Organism: Mus musculus
Source: miEAA, miRWalk GO mature

microRNAs (26):
mmu-miR-122-5p mmu-miR-128-3p mmu-miR-137-3p mmu-miR-758-3p mmu-miR-301b-3p mmu-miR-103-3p mmu-miR-190a-5p mmu-miR-24-3p mmu-miR-19b-3p mmu-miR-34b-5p mmu-miR-29b-3p mmu-miR-541-5p mmu-miR-146a-5p mmu-let-7b-5p mmu-miR-340-5p mmu-miR-324-3p mmu-miR-223-3p mmu-miR-107-3p mmu-miR-29c-3p mmu-miR-15a-5p mmu-miR-297a-5p mmu-miR-9-5p mmu-miR-29a-3p mmu-miR-425-5p mmu-miR-17-5p
mmu-miR-149-5p

microRNA set: GO0001937 negative regulation of endothelial cell proliferation
